Organism: Mus musculus
Source: Rat Genome Database disease ontology annotations
Evidence codes: IAGP association of genotype and phenotype; ISO sequence orthology

Genes annotated directly (1):
- Matr3 (matrin 3): IAGP from MouseDO; ISO from CTD; ISO from OMIM; 1 more

Disease: amyotrophic lateral sclerosis type 21
An amyotrophic lateral sclerosis that has material basis in mutation in the MATR3 gene on chromosome 5.
Identifier: DOID:0060212
Synonyms: ALS21; AMYOTROPHIC LATERAL SCLEROSIS 21; amyotropic lateral sclerosis 21; distal myopathy 2; distal myopathy with vocal cord and pharyngeal signs; Distal Myopathy with Vocal Cord Weakness
Parent terms: is a distal myopathy; is a amyotrophic lateral sclerosis; is a laryngeal disease; is a Pharyngeal Diseases
